# TSC22D3

Organism: Homo sapiens
Source: Enrichr library BioPlex 2017
Set type: proteins that physically interact with the named protein or belong to its complex
Resource: http://bioplex.hms.harvard.edu/

Genes (12):
- CDC42SE2 (CDC42 small effector 2)
- CEP55 (centrosomal protein 55)
- ENDOV (endonuclease V)
- FAM117B (family with sequence similarity 117 member B)
- IQCN (IQ motif containing N)
- NRBP1 (nuclear receptor binding protein 1)
- RCCD1 (RCC1 domain containing 1)
- SIRT6 (sirtuin 6)
- TSC22D1 (TSC22 domain family member 1)
- TSC22D2 (TSC22 domain family member 2)
- TSC22D4 (TSC22 domain family member 4)
- UBE3D (ubiquitin protein ligase E3D)
